SF3A3
Homo sapiens, Harmonizome dataset Pathway Commons Protein-Protein Interactions

splicing factor 3a, subunit 3, 60kDa. This gene encodes subunit 3 of the splicing factor 3a protein complex. The splicing factor 3a heterotrimer includes subunits 1, 2 and 3 and is necessary for the in vitro conversion of 15S U2 snRNP into an active 17S particle that performs pre-mRNA splicing. Subunit 3 interacts with subunit 1 through its amino-terminus while the zinc finger domain of subunit 3 plays a role in its binding to the 15S U2 snRNP. This gene has a pseudogene on chromosome 20. [provided by RefSeq, Jul 2008] (NCBI Entrez Gene Database, 10946)

Link: http://www.ncbi.nlm.nih.gov/gene/10946
Set type: interacting protein
Association: protein-protein associations from low-throughput or high-throughput protein-protein interaction data
Measurement: association by data aggregation

Genes (1392):
A1CF AARS1 ABCF1 ABCF3 ABT1 ACACA ACIN1 ACLY ACOT13 ACOT9 ACTB ACTBL2 ACTG1 ACTL6A ACTN1 ACTN4 ACTR1A ACTR2 ACTR3 ADAP1 ADD1 ADD3 ADNP AFDN AFG2A
AFG2B AGGF1 AHNAK AIMP1 AIMP2 AKAP8 AKAP9 AKR1C1 ALDH1B1 ALDOA ALYREF ANAPC1 ANAPC2 ANAPC7 ANKZF1 ANLN ANP32B ANXA1 ANXA11 ANXA2 ANXA7 AP1B1 AP2A1 AP2A2 AP2B1
AP2M1 AP3B1 APBB1 APBB1IP APEX1 API5 APOBEC3C APP AQR ARAP1 ARCN1 ARF4 ARF5 ARF6 ARFGEF2 ARFIP1 ARGLU1 ARHGEF1 ARHGEF2 ARID1A ARL2 ARMC8 ARPC3 ARPC4 ARRB1
ARRB2 ASF1A ASPH ATAD3A ATE1 ATIC ATM ATP5F1A ATP5F1B ATP5F1C ATP5PB ATP6V1B2 ATR ATRX ATXN2L AUH AURKA AURKB BABAM1 BAG2 BAG6 BAZ1A BCAS2 BCL7C BCLAF1
BICD2 BID BLM BMP2K BRD2 BRD4 BRD7 BRD8 BRIX1 BROX BTAF1 BUB1 BUB1B BUB3 BUD23 BUD31 BYSL BZW1 BZW2 C19orf53 C1QBP CACYBP CAMK2G CAND1 CAP1
CAPG CAPRIN1 CAPZA1 CAPZB CARD10 CARM1 CAVIN1 CBX3 CCAR1 CCDC124 CCDC85B CCDC88C CCDC97 CCNB1 CCNT1 CCT2 CCT3 CCT4 CCT5 CCT6A CCT7 CCT8 CDAN1 CDC16 CDC20
CDC23 CDC27 CDC42 CDC5L CDC73 CDK1 CDK12 CDK3 CDK9 CDKN2AIP CELF1 CELF2 CFL1 CHCHD1 CHD1L CHD3 CHD4 CHD7 CHD8 CHEK1 CHERP CHM CIRBP CKAP4 CKAP5
CLASP1 CLIC2 CLIC5 CLINT1 CLNS1A CLP1 CLPB CLTB CLTC CNN2 CNOT1 CNOT10 CNOT12 CNOT3 CNP COBLL1 COL17A1 COLGALT1 COMT COPA COPB1 COPB2 COPE COPG1 COPG2
COPS3 COPS5 COPS6 COPS8 CORO1B CORO1C CPNE1 CPNE3 CPSF1 CPSF2 CPSF3 CPSF4 CPSF6 CPSF7 CPT1A CRTAP CRYBG1 CS CSDE1 CSE1L CSK CSNK2A1 CSNK2B CSTF1 CSTF2
CSTF3 CTNNA1 CTNND1 CTTN CUL1 CWC15 CWF19L1 DAB2 DAP3 DARS1 DARS2 DAZAP1 DBR1 DCTN1 DCTN2 DDB1 DDX1 DDX17 DDX18 DDX19A DDX19B DDX21 DDX23 DDX39A DDX39B
DDX3X DDX3Y DDX41 DDX42 DDX46 DDX47 DDX5 DDX50 DDX54 DDX55 DDX6 DECR1 DEPDC7 DHRS2 DHX15 DHX16 DHX30 DHX38 DHX8 DHX9 DIAPH1 DIAPH3 DIDO1 DIMT1 DIS3
DKC1 DLD DMAP1 DNAJA1 DNAJB1 DNAJC13 DNAJC8 DNAJC9 DNM1L DNM2 DOCK1 DOCK2 DOCK5 DOCK8 DOK1 DPF2 DPY30 DRG1 DSP DTYMK DUS3L DYNC1H1 DYNC1LI1 DYNC1LI2 EBNA1BP2
ECPAS ECT2 EDC4 EED EEF1A1 EEF1B2 EEF1D EEF1E1 EEF2 EEFSEC EFTUD2 EHD1 EHD4 EHHADH EHMT1 EIF2B4 EIF2D EIF2S1 EIF2S2 EIF2S3 EIF3A EIF3B EIF3C EIF3D EIF3E
EIF3F EIF3G EIF3H EIF3I EIF3K EIF3L EIF3M EIF4A1 EIF4A2 EIF4A3 EIF4B EIF4E EIF4G1 EIF4G2 EIF4H EIF5 EIF5B ELAVL1 ELF2 ELP1 EMG1 EML4 ENAH ENO1 EPB41
EPB41L2 EPB41L3 EPN1 EPPK1 EPRS1 EPS15 EPS8L2 ERAL1 ERCC1 ERCC6L ERH ERI1 ERLIN2 ERP44 ESF1 ESYT1 ESYT2 ETF1 ETV6 EWSR1 EXOC1 EXOC2 EXOC3 EXOC4 EXOC5
EXOC7 EXOSC10 EXOSC4 EXOSC5 EXOSC6 FAF1 FANCD2 FANCI FARP1 FARSB FASN FASTKD2 FAU FBL FDFT1 FEN1 FERMT1 FERMT3 FGFBP1 FHOD1 FIP1L1 FLCN FLNA FLNB FLNC
FLOT1 FLOT2 FMR1 FN1 FNIP1 FOS FSCN1 FTSJ1 FUBP1 FUBP3 FUS FXR1 FYTTD1 G3BP1 G3BP2 G6PD GALE GAPDH GAR1 GART GAS7 GATAD2A GATAD2B GCN1 GDI2
GEMIN4 GEMIN5 GEMIN6 GLRX3 GLUD1 GMPS GNA14 GNAI3 GNAS GNB3 GOLGA1 GOLGB1 GPATCH11 GPKOW GPS2 GSDME GSPT1 GSTK1 GSTO1 GTF2B GTF2E2 GTF2F1 GTF2I GTF3C1 GTF3C2
GTF3C3 GTF3C4 GTF3C5 GTPBP1 GTPBP10 GTPBP4 GUF1 GULP1 GVINP1 H1-0 H1-10 H1-2 H1-3 H1-4 H1-5 H2AC1 H2AZ2 H2BC11 H2BC12L H3-3A H4C6 HADHA HAUS7 HBS1L HCLS1
HDAC1 HDAC2 HDLBP HELLS HEXIM1 HEXIM2 HGS HIC2 HIP1R HIRA HKDC1 HLTF HMGA1 HMGB1 HMGB2 HMGB3 HNF4A HNRNPA0 HNRNPA1 HNRNPA2B1 HNRNPA3 HNRNPAB HNRNPC HNRNPD HNRNPDL
HNRNPF HNRNPH1 HNRNPH2 HNRNPH3 HNRNPK HNRNPL HNRNPLL HNRNPM HNRNPR HNRNPU HNRNPUL2 HPSE HS2ST1 HSD17B4 HSDL2 HSP90AA1 HSP90AB1 HSP90B1 HSPA12A HSPA1B HSPA5 HSPA6 HSPA8 HSPA9 HSPB1
HSPD1 HSPG2 HTATSF1 HUWE1 IARS1 IDI1 IFI16 IFT122 IGF2BP1 IGF2BP2 IGF2BP3 IGF2R IK ILF2 ILF3 ILK IMP3 IMPDH2 INTS1 INTS12 INTS13 INTS3 INTS6 INTS8 IPO4
IPO5 IPO7 IPO9 IQGAP1 ITCH ITGA4 ITGA5 ITGAV ITGB1 ITPK1 KANK2 KANSL1 KARS1 KCTD12 KDM1A KHDRBS1 KHSRP KIDINS220 KIF11 KIF21A KIF27 KIF2C KIF4A KIFBP KMT2D
KNL1 KPNA1 KPNA2 KPNB1 KRT1 KRT10 KRT18 KRT2 KRT31 KRT5 KTI12 LAD1 LARP1 LARP4 LARS1 LAS1L LASP1 LCP1 LDHA LDHB LDLRAP1 LENG9 LGALS1 LIG3 LIMD1
LIMS1 LMNA LMO7 LRBA LRPPRC LRRC1 LRRC40 LRRC47 LRRC59 LRWD1 LSM1 LSM12 LSM14A LSM14B LSM2 LSM3 LSM6 LSM7 LUC7L LUC7L2 LUC7L3 LYZ MACF1 MAD1L1 MAGED2
MAGED4 MAGEE2 MAP1B MAP2K2 MAP2K3 MAP2K4 MAP2K7 MAP4 MAP7 MAPRE1 MARCKS MARCKSL1 MARK2 MARS1 MATR3 MBD3 MCM2 MCM3 MCM4 MCM5 MCM6 MDH2 MDM2 MDN1 ME2
MED1 MED12 MED12L MED16 MED4 MELK METTL13 MGME1 MICU1 MIOS MLH1 MLKL MOGS MORF4L1 MORF4L2 MPHOSPH10 MPP1 MPP2 MPST MRE11 MRM1 MRPL13 MRPS11 MRPS12 MRPS14
MRPS18B MRPS18C MRPS2 MRPS23 MRPS27 MRPS28 MRPS31 MRPS34 MRPS35 MRPS6 MRPS9 MRTO4 MSH2 MSH6 MSN MTA2 MTA3 MTDH MTHFD1 MTREX MVP MYBBP1A MYCBP2 MYH10 MYH9
MYL12B MYL4 MYL6 MYO15B NAA15 NAA38 NACA NACC1 NAPA NAPG NARS1 NAT10 NBN NCAPD2 NCAPG NCAPH NCBP1 NCOR1 NCOR2 NDC80 NDUFA2 NDUFA5 NDUFA9 NDUFS3 NDUFV2
NECAP2 NEDD8 NELFA NELFB NELFCD NF1 NFATC2IP NFIC NFKB2 NHP2 NIBAN2 NIPBL NME1 NME2 NMT1 NOA1 NOB1 NOC4L NOLC1 NONO NOP14 NOP53 NOP58 NOP9 NPLOC4
NPM1 NR2C2 NR2F2 NR2F6 NRG1 NSF NSUN2 NSUN5 NUCB2 NUCLEOLIN NUDC NUDT21 NUF2 NUFIP2 NUP107 NUP153 NUP155 NUP188 NUP205 NUP210 NUP214 NUP37 NUP42 NUP62 NUP88
NUP93 NUP98 NUSAP1 NXF1 OLA1 ORC2 ORC3 OSBPL3 OXSR1 P3H1 P4HB PA2G4 PABIR2 PABPC1 PABPC4 PABPN1 PAFAH1B2 PAICS PAK1 PAK4 PARP1 PARP4 PARVA PARVB PAXIP1
PBRM1 PBXIP1 PCBP1 PCBP2 PCF11 PCNA PCNT PDAP1 PDCD10 PDCD5 PDCD6IP PDF PDHB PDIA6 PDLIM5 PDLIM7 PECR PEG10 PEG3 PELO PELP1 PES1 PFKL PFKM PFKP
PGAM5 PGD PGK1 PHB1 PHF5A PHGDH PI4KA PICALM PIK3R4 PIP4K2A PKM PKN2 PKP3 PLEC PLK1 PLOD1 PLRG1 PNN PNO1 POGZ POLA1 POLA2 POLD1 POLD3 POLDIP3
POLE POLE3 POLR1C POLR2A POLR2B POLR2C POLR2E POLR2H POLR2I POLR3A POLR3B POLR3C POLR3D POLR3E POLR3H POLRMT POP1 POP5 PPFIA1 PPID PPIL4 PPM1D PPP1CA PPP1R10 PPP2CA
PPP2R1A PPP2R1B PRCC PRDX3 PRDX6 PRIM1 PRIM2 PRKAG1 PRKCB PRKD2 PRKD3 PRKDC PRMT1 PRMT5 PRP4K PRPF19 PRPF3 PRPF31 PRPF4 PRPF40A PRPF6 PRPF8 PRPS2 PRRC2A PRRC2C
PSMA2 PSMA3 PSMA5 PSMA6 PSMB1 PSMB2 PSMB3 PSMB5 PSMC1 PSMC2 PSMC3 PSMC4 PSMC5 PSMC6 PSMD1 PSMD11 PSMD12 PSMD13 PSMD2 PSMD3 PSMG1 PSMG2 PSPC1 PSTPIP2 PTBP1
PTBP2 PTBP3 PTCD3 PTGES3 PUF60 PUM1 PUM2 PURA PUS1 PUS7 PWP1 QARS QKI RAB10 RAB11B RAB35 RAB5C RAB7A RAC1 RACGAP1 RACK1 RAD18 RAD21 RAD50 RAE1
RALY RANBP2 RANGAP1 RAP1B RAP2B RARS1 RARS2 RAVER1 RBBP4 RBBP5 RBBP7 RBM10 RBM12 RBM14 RBM15 RBM17 RBM19 RBM27 RBM3 RBM39 RBM4 RBM42 RBM45 RBM7 RBM8A
RBMX RCC1 RCC2 RCOR1 RECQL RFC1 RFC2 RFC3 RFC4 RFC5 RFX1 RFX5 RIF1 RING1 RIOK1 RNF130 RNF17 RNF2 RNF32-DT RNH1 RNMT ROCK2 RPA1 RPA2 RPL10A
RPL12 RPL13 RPL13A RPL14 RPL15 RPL17 RPL19 RPL21 RPL22 RPL23 RPL23A RPL24 RPL26 RPL26L1 RPL27A RPL28 RPL29 RPL3 RPL31 RPL32 RPL35 RPL36 RPL36A RPL38 RPL4
RPL5 RPL6 RPL7 RPL7A RPL8 RPLP0 RPLP2 RPN1 RPP30 RPP38 RPS10 RPS11 RPS12 RPS13 RPS14 RPS15 RPS15A RPS16 RPS17 RPS18 RPS19 RPS2 RPS23 RPS24 RPS25
RPS26 RPS27 RPS28 RPS29 RPS3 RPS3A RPS4X RPS4Y1 RPS4Y2 RPS6 RPS6KA4 RPS6KB2 RPS7 RPS8 RPS9 RRP12 RSL1D1 RSU1 RTCB RTRAF RUVBL1 RUVBL2 RXRB S100A10 SAFB
SAFB2 SAR1A SART1 SCAF4 SCAF8 SCRIB SCYL2 SDAD1 SEC22B SEC23A SEC23B SEC24C SEC31B SEC61B SEH1L SENP3 SEPTIN2 SEPTIN7 SEPTIN9 SERBP1 SET SETX SF1 SF3A1 SF3A2
SF3B1 SF3B2 SF3B3 SF3B4 SF3B5 SFI1 SFPQ SGPL1 SHC1 SHMT2 SHOC2 SHROOM3 SIN3A SIPA1 SKIC8 SLC25A1 SLC25A3 SLC3A2 SLIRP SMAP2 SMARCA2 SMARCA5 SMARCAD1 SMARCB1 SMARCC1
SMARCC2 SMARCD1 SMARCE1 SMC1A SMC2 SMC3 SMC4 SMCHD1 SMG6 SMN2 SMNDC1 SMU1 SNAP23 SNAPC4 SND1 SNRNP200 SNRNP40 SNRNP70 SNRPA SNRPA1 SNRPB SNRPB2 SNRPC SNRPD1 SNRPD2
SNRPD3 SNRPE SNRPF SNRPG SNRPN SNU13 SNUPN SNW1 SNX12 SNX2 SOX15 SPATS2L SPEN SPTAN1 SPTBN1 SQSTM1 SREK1 SRI SRP14 SRP19 SRP54 SRP68 SRP72 SRP9 SRPK1
SRPK3 SRPRA SRPRB SRRM1 SRRM2 SRRT SRSF1 SRSF10 SRSF11 SRSF2 SRSF3 SRSF4 SRSF5 SRSF6 SRSF7 SRSF9 SSB SSBP1 SSRP1 SSUH2 ST13 STAB1 STAG1 STAG2 STAM2
STAT3 STIP1 STK24 STOM STON2 STRAP STX4 STXBP3 SUB1 SUGT1 SUMO1 SUPT16H SUPT5H SUPV3L1 SUZ12 SYMPK SYNCRIP SYNE1 TAF12 TAF15 TAF5L TAF9 TANC2 TAOK1 TARDBP
TARS1 TBL1XR1 TBL2 TCERG1 TCF3 TCP1 TFAM TFB2M TFPI TFRC TGM2 THAP1 THOC1 THOC2 THRAP3 TIA1 TIAL1 TJP1 TJP2 TK1 TKT TLN1 TLN2 TMEM214 TMOD3
TMPO TNFAIP2 TNPO1 TOP1 TOX4 TP53 TPM3 TPR TPX2 TRA2B TRAP1 TRIM21 TRIM25 TRIM28 TRIM29 TRIP12 TRIP13 TRMT112 TRMT1L TRMT2A TRMT6 TRMT61A TRPM8 TRRAP TRUB1
TSG101 TSKS TSLIG2 TSLIG3A TSLIG3B TSN TSR1 TTC33 TTC4 TTC9C TTK TTLL12 TUBA1C TUBA3E TUBA4A TUBB TUBB1 TUBB3 TUBB4B TUBB6 TUBG1 TUBGCP2 TUBGCP3 TUBGCP4 TUFM
TWF1 U2AF1 U2AF2 U2SURP UBA5 UBAP2L UBC UBD UBE2L3 UBE2M UBE2N UBE2Q1 UBE2S UBL4A UBN1 UCHL5 UFD1 UGP2 UMPS UNC45A UPF1 UPF2 USO1 USP10 USP15
USP24 USP39 USP48 USP7 VAPA VARS2 VASP VAV2 VCL VCP VIM VPS26A VPS28 VPS33A VPS33B VPS35 VPS36 VPS51 VRK1 WAPL WBP4 WDR18 WDR24 WDR26 WDR33
WDR5 WDR59 WDR75 WIZ WRNIP1 WWOX XPO1 XPO5 XPO6 XRCC5 XRCC6 XRN2 YARS2 YBX1 YBX3 YEATS4 YES1 YLPM1 YTHDC2 YTHDF2 YTHDF3 YWHAB YWHAE YWHAG YWHAH
YWHAQ YWHAZ YY1 ZBTB7C ZC3H15 ZC3H4 ZC3HAV1 ZC3HC1 ZCCHC8 ZDHHC17 ZNF326 ZNF638 ZNF787 ZNRD2 ZRANB2 ZW10 ZYX
